negative regulation of antigen processing and presentation of peptide antigen via MHC class II
Sus scrofa, Gene Ontology annotations

Any process that stops, prevents, or reduces the frequency, rate, or extent of antigen processing and presentation of peptide antigen via MHC class II.

Identifier: GO:0002587
Synonyms: down regulation of antigen processing and presentation of peptide antigen via MHC class II; down-regulation of antigen processing and presentation of peptide antigen via MHC class II; downregulation of antigen processing and presentation of peptide antigen via MHC class II; negative regulation of peptide antigen processing and presentation via MHC class II
Parent terms: is a negative regulation of antigen processing and presentation of peptide or polysaccharide antigen via MHC class II; is a negative regulation of antigen processing and presentation of peptide antigen; is a regulation of antigen processing and presentation of peptide antigen via MHC class II
Regulates: negatively regulates antigen processing and presentation of peptide antigen via MHC class II
Aspect: biological process
Evidence codes: IEA electronic annotation

Genes annotated directly (1):
- HLA-DOB: involved in, IEA
